resistance to chemicals: decreased (sodium dodecyl sulfate)
Candida albicans SC5314, Candida Genome Database phenotype annotations

Parent terms: is a resistance to chemicals: decreased

Genes whose perturbation gives this phenotype (99):
- AGE3 (Age3p): null, homozygous diploid, classical genetics PMID:20700541
- ATP1 (F1F0 ATP synthase subunit alpha): null, homozygous diploid, classical genetics PMID:28280492
- CAALFM_C103750WA (uncharacterized protein): null, homozygous diploid, classical genetics PMID:38786671
- CAALFM_C109430WA (uncharacterized protein): null, homozygous diploid, classical genetics PMID:29791811
- CAS4 (Cas4p): null, homozygous diploid, classical genetics PMID:18843050
- CAT1 (catalase A): null, homozygous diploid, classical genetics PMID:12906099
- CBK1 (serine/threonine protein kinase): null, homozygous diploid, classical genetics PMID:18843050
- CCC2 (Cu(2+)-transporting P-type ATPase): null, homozygous diploid, classical genetics, l PMID:40589096
- CCH1 (Cch1p): null, homozygous diploid, classical genetics PMID:19755168
- CMP1 (calcineurin catalytic subunit A): null, homozygous diploid, classical genetics PMID:16790813
- CRK1 (cyclin-dependent serine/threonine protein kinase): null, homozygous diploid, classical genetics PMID:42622417
- CRZ1 (DNA-binding transcription factor): null, homozygous diploid, systematic mutation set, severely sensitive PMID:20041210
- CWH41 (Cwh41p): null, homozygous diploid, classical genetics PMID:17933909
- CWR1: null, homozygous diploid, classical genetics PMID:39611854
- DNF2: null, homozygous diploid, classical genetics PMID:36516161
- DOA1 (Doa1p): null, homozygous diploid, classical genetics PMID:17379712
- END3 (End3p): null, homozygous diploid, classical genetics PMID:35234488
- ENT2: null, homozygous diploid, classical genetics PMID:34585966
- ERG2 (C-8 sterol isomerase): null, homozygous diploid, classical genetics PMID:26231054
- ERG24 (delta(14)-sterol reductase): null, homozygous diploid, classical genetics PMID:26231054
- ERG251 (Erg251p): null, homozygous diploid, classical genetics PMID:39078851
- ERG3 (C-5 sterol desaturase): null, homozygous diploid, classical genetics PMID:29789366; null, homozygous diploid, large-scale survey, solid 0.05% SDS PMID:34516249
- GAL10 (bifunctional UDP-glucose 4-epimerase/aldose 1-epimerase): null, homozygous diploid, classical genetics PMID:17178245
- GAL102 (Gal102p): null, homozygous diploid, classical genetics PMID:22114559
- GPI14: repressible, heterozygous diploid, classical genetics, repressing conditions (met/cys) PMID:27337589
- GPI2 (phosphatidylinositol N-acetylglucosaminyltransferase): null, heterozygous diploid, classical genetics PMID:24356967
- GPI7 (mannose-ethanolamine phosphotransferase): null, homozygous diploid, classical genetics PMID:12101300
- HOS1 (histone deacetylase): null, homozygous diploid, classical genetics PMID:40112660
- HRR25 (serine/threonine protein kinase): repressible, homozygous diploid, classical genetics, repressing conditions (+doxycycline) PMID:35663022
- HSX11 (Hsx11p): null, homozygous diploid, classical genetics PMID:20019081
- HWP2 (Hwp2p): null, homozygous diploid, classical genetics PMID:20869222
- HYM1 (Hym1p): null, homozygous diploid, classical genetics PMID:18843050
- IFF11 (Iff11p): null, homozygous diploid, classical genetics PMID:17371861
- IFU5 (WW domain-containing protein IFU5): null, homozygous diploid, classical genetics PMID:31736226
- INP51 (phosphoinositide 5-phosphatase): null, homozygous diploid, classical genetics PMID:38776129; null, homozygous diploid, classical genetics PMID:18957583
- IRS4 (Irs4p): null, homozygous diploid, classical genetics PMID:16151204
- KEX2 (kexin): null, homozygous diploid, classical genetics PMID:32365492
- KIC1 (putative serine/threonine protein kinase): null, homozygous diploid, classical genetics PMID:18843050
- KRE5 (Kre5p): null, homozygous diploid, classical genetics PMID:15590817
- LEM3 (Lem3p): null, homozygous diploid, classical genetics PMID:41914745
- MDM10 (Mdm10p): repressible, homozygous diploid, classical genetics, under repressive conditions PMID:40864261
- MED20 (Med20p): null, homozygous diploid, classical genetics PMID:22496666
- MID1 (Mid1p): null, homozygous diploid, classical genetics PMID:19755168
- MMM1: repressible, homozygous diploid, classical genetics, under repressive conditions PMID:40864261
- MNN14 (Mnn14p): null, homozygous diploid, classical genetics PMID:23886038
- MNN22 (Mnn22p): null, homozygous diploid, classical genetics, YPD agar plates containing 0.03% SDS PMID:23633946
- MNN26 (Mnn26p): null, homozygous diploid, classical genetics, YPD agar plates containing 0.03% SDS, 30 degrees C, minor defect in resistance PMID:23633946
- MOB2 (Mob2p): null, homozygous diploid, classical genetics PMID:18843050
- MSS2: null, homozygous diploid, classical genetics PMID:33427576
- MYO5 (myosin 5): null, homozygous diploid, classical genetics PMID:16896210
- NDT80 (transcription factor): null, homozygous diploid, systematic mutation set, strongly sensitive PMID:20041210; null, homozygous diploid, classical genetics PMID:42042388
- NOT5 (CCR4-NOT core subunit): null, homozygous diploid, classical genetics PMID:12787355
- OCH1 (Och1p): null, homozygous diploid, classical genetics PMID:16263704
- PAL1: null, homozygous diploid, classical genetics PMID:37998902
- PDE2 (3',5'-cyclic-nucleotide phosphodiesterase): null, homozygous diploid, classical genetics PMID:15789349
- PEF1: null, homozygous diploid, classical genetics PMID:41920808
- PEP12 (SNAP receptor): null, homozygous diploid, classical genetics PMID:20023068
- PFY1 (profilin): null, homozygous diploid, classical genetics PMID:39992147
- PGA10 (Pga10p): null, homozygous diploid, classical genetics PMID:17042757
- PHM7 (Phm7p): null, homozygous diploid, classical genetics PMID:29866033
- PHR2 (1,3-beta-glucanosyltransferase): null, homozygous diploid, classical genetics PMID:38054721
- PMC1 (calcium-transporting ATPase): null, homozygous diploid, classical genetics PMID:30728284
- PMT1 (dolichyl-phosphate-mannose-protein mannosyltransferase): null, homozygous diploid, classical genetics PMID:9694829
- PTC2 (type 2C protein phosphatase): null, homozygous diploid, classical genetics PMID:20641018
- RCA1 (Rca1p): null, homozygous diploid, classical genetics PMID:22253597
- RCH1 (Rch1p): null, homozygous diploid, classical genetics PMID:22530691
- RCK2 (serine/threonine protein kinase): null, homozygous diploid, classical genetics PMID:20402792
- RCN1 (Rcn1p): null, homozygous diploid, classical genetics PMID:19755168
- RIM101 (alkaline-responsive transcriptional regulator): null, homozygous diploid, systematic mutation set, strongly sensitive PMID:20041210; null, homozygous diploid, classical genetics PMID:17005841
- ROT2 (glucan 1,3-alpha-glucosidase ROT2): null, homozygous diploid, classical genetics PMID:17933909
- RTG3 (Rtg3p): null, homozygous diploid, classical genetics PMID:24606409
- SAC7 (Sac7p): null, homozygous diploid, classical genetics PMID:29343748
- SAK1: null, homozygous diploid, classical genetics PMID:28337802
- SCH9 (serine/threonine protein kinase): null, homozygous diploid, classical genetics PMID:20345900
- SEC20 (Sec20p): repressible, heterozygous diploid, classical genetics
- SLA2 (Sla2p): null, homozygous diploid, classical genetics PMID:16896210
- SLD1 (Sld1p): null, homozygous diploid, classical genetics PMID:19047747
- SLP3: overexpression, homozygous diploid, classical genetics PMID:29389961
- SLR1 (Slr1p): null, homozygous diploid, classical genetics PMID:23381995
- SNF7 (ESCRT-III subunit protein): null, homozygous diploid, classical genetics PMID:17005841
- SOG2 (Sog2p): null, homozygous diploid, classical genetics PMID:18843050
- SOH1 (Soh1p): null, homozygous diploid, classical genetics PMID:22496666
- SPT20 (Spt20p): null, homozygous diploid, classical genetics PMID:24732310
- SRB9 (Srb9p): null, homozygous diploid, classical genetics PMID:22496666
- SSK1 (mitogen-activated protein kinase kinase kinase): null, homozygous diploid, classical genetics PMID:39715274
- STH1: repressible, heterozygous diploid, classical genetics, repressing conditions PMID:35398216
- STP4 (Stp4p): null, homozygous diploid, systematic mutation set, strongly sensitive PMID:20041210
- SUR7 (Sur7p): null, heterozygous diploid, classical genetics PMID:20433738; null, homozygous diploid, classical genetics PMID:20433738
- TFP1 (H(+)-transporting V1 sector ATPase subunit A): null, homozygous diploid, classical genetics PMID:26255859
- UEC1 (Uec1p): null, homozygous diploid, classical genetics PMID:19700637
- UTR2 (Utr2p): null, heterozygous diploid, classical genetics, sensitivity is intermediate between that of the homozygous null mutant and wild type PMID:15042589; null, homozygous diploid, classical genetics PMID:15042589
- VPS15 (ubiquitin-binding serine/threonine protein kinase): null, homozygous diploid, large-scale survey PMID:24363364
- VPS28 (ESCRT-I subunit protein): null, homozygous diploid, classical genetics PMID:17005841
- VPS51 (Vps51p): null, homozygous diploid, classical genetics PMID:19700637; null, homozygous diploid, large-scale survey PMID:24363364
- WOR1 (transcription factor WOR1): overexpression, homozygous diploid, classical genetics PMID:36294593
- YCK2 (serine/threonine protein kinase): null, homozygous diploid, classical genetics PMID:29107946; null, homozygous diploid, classical genetics PMID:19700637
- YPD1 (Ypd1p): null, homozygous diploid, classical genetics PMID:24489039
- YVC1 (Yvc1p): null, homozygous diploid, classical genetics PMID:24368068
- ZCF31 (Zcf31p): null, homozygous diploid, classical genetics PMID:40118513; null, homozygous diploid, systematic mutation set, severely sensitive PMID:20041210
